THAP8 human tf ARCHS4 coexpression
Homo sapiens, Enrichr library ARCHS4 TFs Coexp

Set type: genes whose expression correlates most with the named gene across public RNA-seq samples
Resource: http://amp.pharm.mssm.edu/archs4

Genes (299):
AMZ2, CEP57L1, RP11-241F15.10, RP11-1072C15.1, RRN3, YWHAQ, PCDHGA9, RP1-303A1.1, SNX4, BUB1B-PAK6, AC109486.1, UGGT2, FOXRED1, MLLT11, SPAAR, FAM13C, RMI2, FAM218A, RP11-259P15.4, BNIP3P42, PHF21B, SPATA33, ARHGEF39, HSP90AB4P, ANO10,
AL590762.6, ENAH, RDH8, MLF1, RPS6P20, INO80C, RP11-178C3.6, TAL2, DAB1, KIF27, UTS2B, OSTCP1, BFAR, PNMA1, RP11-430C1.2, AUH, ADAM20, DMAC2L, RPSAP66, OLA1, C1orf53, PIWIL3, SLC9A3P3, NOP56P1, LCOR,
LINC02210, NOS1AP, RALGPS1, OLA1P1, TERF2IP, SNAPC3, WWOX, SPATA7, SPAG7, CUL5, RPL9P32, RP1-190J20.2, GTSE1, ARHGEF19, C5orf34, OCEL1, RP11-76E16.2, FANCB, LMLN, RP11-761B3.1, RP11-325P15.1, FBXO33, ANKRD20A7P, COMMD6, RAB11B,
RTL8C, ACSS3, PRIM2, UBE2L3, TTPA, KARS1, RBFA, SHC2, RP11-368M16.6, ADSL, RPL13P6, SLC7A5P2, IPO5P1, HMGN1P14, AC006116.20, XXBAC-BPG541D20.6, LMNTD1, RILPL2, SETP17, RNF25, SUZ12P1, NLGN4Y, RPL32P9, HSPD1P5, RPL30P2,
XXBAC-BPG554J19.2, GLI3, GUSBP5, AC013267.1, DNAJC19P5, RPS19BP1, MTX2, WDR45BP1, RP11-646I6.3, RNASEK, SLF1, RP11-211A18.2, MEIOB, WASF1, SKOR2, RP11-341N2.5, SCML2, PRDM5, PDCD2L, HMGB1P5, SAP18, ZACN, CKAP2L, CEP44, MTCO1P18,
LRRN4, RPL9P30, DNER, AMBN, C19orf25, MIR1915HG, R3HDM2, IGHMBP2, PLA2G4B, RPL21P1, JPT1, MC2R, ST20, LEMD1, TRPV1, NLRP8, UGT2A1, ATP6V1F, RP11-30B1.1, MYO16, IFI27L1, ZNF132, ERCC8, VRK2, EFNA3,
TOPBP1, UBE2F, CWC25, RP5-1173I20.1, ATE1, DDAH2, RPSAP54, AC105052.1, PLA2G12AP1, CIBAR1, COX7A2L, SENP5, TULP1, LL0XNC01-221F2.2, DYNC1LI2, PGPEP1, HNRNPA1P40, NT5C3B, MIS18A, TMEM42, EVI5, SNX18P9, CTD-3138B18.4, TSG101, AC007899.3,
METTL21EP, DPM2, SOST, RASA4CP, NANOGP4, POLR3H, GPR12, BTBD10P2, RP11-277P12.6, IGF2BP2, ANKRD31, TUBB2A, FN3K, FBRSL1, DTD1, FAM90A12, TSBP1, RUMY1, KIF15, NKAIN3, RP11-177A2.5, RP11-266K4.1, EMC9, DYNC2I1, RP11-402P6.13,
RPS4XP14, EIF4EBP3, ZNF134, AC019070.1, AMZ2P1, TSPAN18, RPSAP26, COQ4, SMC1B, RALGAPA1P1, CCDC148, RP11-144L1.8, AC006042.8, PRELID3A, C1orf35, PURG, BRK1, SEPTIN10P1, OGFOD2, C16orf95, MCM10, SLC2A8, LINC03124, RP11-329A14.1, ATXN10,
DRD5P2, MTCL3, RP11-673C5.1, ARPC4, WNT7B, RPEL1, RP11-351O1.4, ARFIP2, YBX1P4, XXBAC-BCX360G3.2, RP11-360O19.5, TLNRD1, C2orf92, ZNF415, MTERF3, ZBED8L, CCDC107, TPRG1, MAP1B, DCAF8L2, COX16, ZNF90, RPSAP8, DPY19L1, RPSAP5,
USHBP1, ODAD2P1, NDUFS3, ABCA17P, OSTCP8, CINP, DPY19L2P4, DRAP1, E2F3, RP11-2I17.1, TMEM217, GOLGA7, PTP4A2P1, GUSBP3, BARHL2, SPHK2, RBM4B, HACL2, FDPS, LRRC75A, BOD1, CCDC43, RTL6, NUDT9, ZNF99,
TMEM266, ZNF740, STPG2, INHBB, RP11-321C24.4, YWHAZ, MIER3, CDH12P4, TACR2, MMEL1, STX8P1, SPECC1L-ADORA2A, LRRC37A5P, POU2F3, SLC2A4, HNRNPA1P70, SKA2, ATP6V0CP3, RNASEK-C17orf49, BOD1L1, NOL8, CGREF1, MGMT, RP11-809N15.3
